# Baylisascariasis

Organism: Homo sapiens
Source: Harmonizome dataset DISEASES Text-mining Gene-Disease Association Evidence Scores 2025
Set type: disease
Association: gene-disease associations from automated text-mining of biomedical literature
Measurement: association by text-mining

A parasitic helminthiasis infectious disease that involves parasitic infection of the intestine caused by the larvae of Baylisascaris procyonis, which can invade the spinal cord, brain, and eye of humans, resulting in permanent neurologic damage, blindness, or death. (Human Disease Ontology, DOID_0050259)

Genes (15):
- PPA1 (inorganic pyrophosphatase 1)
- SLC44A1 (solute carrier family 44 member 1)
- ATP6V1A (ATPase H+ transporting V1 subunit A)
- RAG1 (recombination activating 1)
- HUNK (hormonally up-regulated Neu-associated kinase)
- TECPR2 (tectonin beta-propeller repeat containing 2)
- SRGAP1 (SLIT-ROBO Rho GTPase activating protein 1)
- LNP1 (leukemia NUP98 fusion partner 1)
- AP2S1 (adaptor related protein complex 2 subunit sigma 1)
- RAG2 (recombination activating 2)
- MAGEH1 (MAGE family member H1)
- PPA2 (inorganic pyrophosphatase 2)
- XCL2 (X-C motif chemokine ligand 2)
- CTSF (cathepsin F)
- LZTFL1 (leucine zipper transcription factor like 1)
